DIP2C
Homo sapiens, miEAA, miRTarBase mature

microRNAs (22):
hsa-miR-34a-3p hsa-miR-545-3p hsa-miR-877-3p hsa-miR-4691-5p hsa-miR-660-3p hsa-miR-302c-5p hsa-miR-375-3p hsa-miR-552-5p hsa-miR-5193 hsa-miR-6749-3p hsa-miR-1236-3p hsa-miR-6792-3p hsa-miR-1281 hsa-miR-335-5p hsa-miR-3909 hsa-miR-4677-3p hsa-miR-6881-3p hsa-miR-3529-3p hsa-miR-505-3p hsa-miR-6770-5p hsa-miR-6852-3p hsa-miR-1253
